# glycerophospholipid phospholipase A1 activity

Organism: Saccharomyces cerevisiae S288C
Source: Gene Ontology annotations
Aspect: molecular function
Evidence codes: IDA direct assay; IEA electronic annotation

Catalysis of the reaction: a 1,2-diacyl-sn-glycero-3-phospholipid + H2O = a 2-acyl-sn-glycero-3-phospholipid + a fatty acid + H+. Note that the substrate has a diacyl group attached to the glycerol group.

Genes annotated directly (2):
- LPL1 (putative hydrolase): enables, IEA
- DDL1 (putative carboxylic ester hydrolase): enables, IDA PMID:27746179

Identifier: GO:0008970
Parent terms: is a A1-type glycerophospholipase activity
